Kinase: MAP3K4 (mitogen-activated protein kinase kinase kinase 4)
Organism: Homo sapiens
Source: KEA3, PhosD.All library
Content: substrates predicted by PhosD

Predicted substrates (13):
MAP2K1, RIPK2, MAP2K3, MAP2K4, MAP2K7, ALK, PTK2B, MAP3K4, CHUK, MAPK8, MAP2K6, BUB1B, MAPK13
